SLC39A10
Homo sapiens, miEAA, miRTarBase mature

microRNAs (27):
hsa-miR-324-5p, hsa-miR-5588-5p, hsa-miR-221-5p, hsa-miR-591, hsa-miR-5689, hsa-miR-7851-3p, hsa-miR-1252-3p, hsa-miR-623, hsa-miR-6502-3p, hsa-miR-8073, hsa-miR-4720-5p, hsa-miR-582-5p, hsa-miR-3646, hsa-miR-619-3p, hsa-miR-4287, hsa-miR-186-5p, hsa-miR-155-5p, hsa-miR-3128, hsa-miR-140-3p, hsa-miR-218-5p, hsa-miR-4685-3p, hsa-miR-4799-3p, hsa-miR-16-5p, hsa-miR-7106-3p, hsa-miR-103a-3p,
hsa-miR-6780b-3p, hsa-miR-4780
